Set: GOBP_NATURAL_KILLER_CELL_ACTIVATION
Species: Homo sapiens
Database: MSigDB 2026.2.Hs, GO biological process
Description: natural killer cell activation
Exact source: GO:0030101

Members (93):
- RABL3 (RAB, member of RAS oncogene family like 3)
- SLAMF1 (signaling lymphocytic activation molecule family member 1)
- IL2 (interleukin 2)
- IL12RB1 (interleukin 12 receptor subunit beta 1)
- GAS6 (growth arrest specific 6)
- NFKBIZ (NFKB inhibitor zeta)
- HLA-E (major histocompatibility complex, class I, E)
- SLAMF7 (SLAM family member 7)
- NKG7 (natural killer cell granule protein 7)
- DDA1 (DET1 and DDB1 associated 1)
- MIR130A (microRNA 130a)
- SNX27 (sorting nexin 27)
- KAT7 (lysine acetyltransferase 7)
- CLEC12A (C-type lectin domain family 12 member A)
- TOX (thymocyte selection associated high mobility group box)
- IFNA16 (interferon alpha 16)
- ZBTB1 (zinc finger and BTB domain containing 1)
- ELF4 (E74 like ETS transcription factor 4)
- FCGR3A (Fc gamma receptor IIIa)
- ULBP1 (UL16 binding protein 1)
- CUL4B (cullin 4B)
- IFNK (interferon kappa)
- CD160 (CD160 molecule)
- IL12A (interleukin 12A)
- FGR (FGR proto-oncogene, Src family tyrosine kinase)
- CD48 (CD48 molecule)
- VAV1 (vav guanine nucleotide exchange factor 1)
- PRDX1 (peroxiredoxin 1)
- IL21 (interleukin 21)
- PTPN22 (protein tyrosine phosphatase non-receptor type 22)
- IFNA21 (interferon alpha 21)
- IL12RB2 (interleukin 12 receptor subunit beta 2)
- FYN (FYN proto-oncogene, Src family tyrosine kinase)
- DCAF15 (DDB1 and CUL4 associated factor 15)
- CD244 (CD244 molecule)
- IFNE (interferon epsilon)
- NCR3 (natural cytotoxicity triggering receptor 3)
- CD2 (CD2 molecule)
- IL18 (interleukin 18)
- PIK3CD (phosphatidylinositol-4,5-bisphosphate 3-kinase catalytic subunit delta)
- PIBF1 (progesterone immunomodulatory binding factor 1)
- NFIL3 (nuclear factor, interleukin 3 regulated)
- AP1G1 (adaptor related protein complex 1 subunit gamma 1)
- IL21R (interleukin 21 receptor)
- BAG6 (BAG cochaperone 6)
- CASP8 (caspase 8)
- DDB1 (damage specific DNA binding protein 1)
- KLRD1 (killer cell lectin like receptor D1)
- RASGRP1 (RAS guanyl releasing protein 1)
- MICA (MHC class I polypeptide-related sequence A)
- KLRC4-KLRK1 (KLRC4-KLRK1 readthrough)
- PRDM1 (PR/SET domain 1)
- CLNK (cytokine dependent hematopoietic cell linker)
- SH2D1A (SH2 domain containing 1A)
- IFNA6 (interferon alpha 6)
- KLRC1 (killer cell lectin like receptor C1)
- IFNA2 (interferon alpha 2)
- IFNA5 (interferon alpha 5)
- FLT3LG (fms related receptor tyrosine kinase 3 ligand)
- IFNB1 (interferon beta 1)
- HLA-F (major histocompatibility complex, class I, F)
- ZNF683 (zinc finger protein 683)
- IFNW1 (interferon omega 1)
- AXL (AXL receptor tyrosine kinase)
- NCR1 (natural cytotoxicity triggering receptor 1)
- IL23R (interleukin 23 receptor)
- IFNA7 (interferon alpha 7)
- ULBP3 (UL16 binding protein 3)
- LEP (leptin)
- ULBP2 (UL16 binding protein 2)
- IFNA14 (interferon alpha 14)
- LAMP1 (lysosome associated membrane protein 1)
- KLRK1 (killer cell lectin like receptor K1)
- HAVCR2 (hepatitis A virus cellular receptor 2)
- IFNA8 (interferon alpha 8)
- IL2RG (interleukin 2 receptor subunit gamma)
- KLRF2 (killer cell lectin like receptor F2)
- IL23A (interleukin 23 subunit alpha)
- CUL4A (cullin 4A)
- IFNA4 (interferon alpha 4)
- VAMP7 (vesicle associated membrane protein 7)
- PTPRC (protein tyrosine phosphatase receptor type C)
- TYROBP (transmembrane immune signaling adaptor TYROBP)
- IFNA17 (interferon alpha 17)
- CORO1A (coronin 1A)
- KLRC3 (killer cell lectin like receptor C3)
- KIR3DS1 (killer cell immunoglobulin like receptor, three Ig domains and short cytoplasmic tail 1)
- PBX1 (PBX homeobox 1)
- EMP2 (epithelial membrane protein 2)
- IFNA10 (interferon alpha 10)
- KLRC2 (killer cell lectin like receptor C2)
- RBX1 (ring-box 1)
- IL12B (interleukin 12B)
